Organism: Homo sapiens
Source: miEAA, miRWalk Organs mature

microRNAs (1):
hsa-miR-433-3p

microRNA set: Fetus
